BAZ2B (bromodomain adjacent to zinc finger domain 2B)
Homo sapiens, ChEA3 tissue library, colon

Content: genes co-expressed with the factor in samples of this tissue

Co-expressed genes (300):
CHD9, MYO9A, ATAD2B, ARID1B, RABGAP1L, BRWD1, ZNF292, NCOR1, SHPRH, ZNF407, SYNE2, BIRC6, SMG1, CPLANE1, MON2, RALGAPA1, CENPC, KMT2C, DMXL2, ZNF808, SCAPER, BLTP1, VPS13C, ASH1L, ZNF460,
INO80D, MGA, SMG1P1, BOD1L1, ARID2, ZNF91, VPS13D, CCDC171, SMG1P3, ZNF780B, RICTOR, USP34, AKAP9, VPS13B, SPICE1, LCORL, TNRC6B, SMG1P5, BPTF, SCAF11, ZNF814, PHF3, UBN2, ALMS1, RP11-631M6.3,
LRRTM2, DIAPH2, BRD10, SPG11, DMXL1, RASEF, ZBTB37, HMBOX1, WDR7, ANKRD12, RP11-1023L17.1, RC3H1, CNOT2, ZNF141, ANKRD36C, NF1, LRIG2, HELZ, ZC3H6, HERC1, SMAD2, ANKRD36B, SBF2, ATRX, POLK,
N4BP2L2, INTS6, PBRM1, PATJ, PHC3, VPS13A, XRN1, EVI5, TRPM7, ZNF462, PIK3C3, BDP1, TUT7, ZFC3H1, PPIP5K2, INSYN2A, NIPBL, WDFY3, NHLRC2, CEP350, USF3, NOTCH2NLA, ZNF782, AKAP13, ATM,
DPY19L2P2, DGKH, ARAP2, RP11-124L9.2, FSIP2, KDM5A, LRRC37A4P, HERC4, PPP1R9A, LRBA, CCSER1, FRYL, MACF1, SMG1P4, ZNF264, ATF7IP, PEAK1, RP11-274B21.1, GCC2, MBD5, DICER1, CCDC66, ZNF417, AP000769.1, SLC60A2,
ZFYVE16, GK5, CEP162, ZNF701, MPV17L, EXPH5, EPC1, PHIP, KDM4C, RP11-162G10.1, TOGARAM1, ATP9B, LRCH3, PFN1P2, GPATCH2, AC092881.1, JMJD1C, AHI1, ARFGEF1, ZNF652, TTN, ZFYVE26, ZNF708, RP11-252A24.2, GOLGA4,
ZBED6, ERCC6L2, SFT2D2, ANKRD26, SPINK9, PLA2R1, MKLN1, CHD7, HOOK3, AC026348.1, CRYBG3, ZNF788P, SCLT1, CH17-472G23.4, CHD2, USP33, TET2, SNX13, PTPN4, PCM1, SECISBP2L, FBXW7, ZNF280D, VCPIP1, SETX,
KRABD5, REV3L, LCOR, GPR22, DLEU1, ZNF611, TBC1D32, NKTR, PGGT1B, DST, PCLO, MAPKAPK5, GDAP2, KAT6B, RP11-10O17.1, GOLGB1, PIAS2, TUT4, UTRN, PLEKHM3, DNAH7, NCOA2, SLC30A4, STK3, ARHGEF38,
RBM41, SPP2, LRRC37A2, ZNF283, DOCK7, PLCE1, BCAS3, ZNF451, CLASP2, DOCK5, MDM4, CYP20A1, INPP4B, SETD2, RP11-225N10.3, ZNF605, BRWD3, AFG2A, ANKRD36, FBXL4, THADA, ERCC6, TTC21B, GPR82, PHF20L1,
KIAA0825, TMEM182, ARHGAP26, NRIP1, ARIH1, TRIM13, PLEKHA5, NRDE2, PIGFP2, RP11-33B1.1, PRELID2, NPHP3, TFDP2, TMEM14EP, MRTFB, VPS8, FAM135A, CFLAR, SCAF8, PDS5B, KIF27, MAP3K13, ADAMTSL3, ZNF519, CEP295,
TAOK1, EYS, DOCK1, FMN1, N4BP2, CCDC186, KIAA1328, ARHGAP5, MAB21L3, ZNF765, AGO3, CWF19L2, ZFP14, MYSM1, GOLGA8R, RP11-437B10.1, RP11-174F8.1, TEX9, HYCC2, FRK, MCTP2, ZSCAN12, RAPGEF6, CCDC91, ZNF549,
RUFY3, FBXL20, DENND4A, ACOT11, MYCBP2, ANKRD17, ZNF644, RANBP17, RUFY2, IFNK, PRDM5, NBEAL1, CLIP1, KCNC4, PRR14L, ODF2L, RP11-1070B7.3, SULT1B1, MCM9, AC069063.2, NBPF9, GUSBP2, CEP290, ZNF587B, ICA1L
